Organism: Drosophila melanogaster
Source: Alliance of Genome Resources disease annotations
Evidence codes: IEA electronic annotation

Associated genes (2):
- Psn (Presenilin): implicated, CEC (Psn<G228D>) PMID:35654038; CEC (Psn<H185R>) PMID:35654038; CEA (P{UAS-Psn.527.deltaE9}unspecified) PMID:29790963 | implicated via orthology, IEA based on PSEN1 (Hsa), Psen1 (Mmu), psen1 (Dre)
- Khc (Kinesin heavy chain): marker via orthology, IEA based on KIF5C (Hsa)

Shown not to apply (1):
- Psn : not implicated, CEA (P{UAS-Psn.527.D447A}unspecified) PMID:29790963

Disease: Alzheimer's disease 3
An Alzheimer's disease that has material basis in mutation in the presenilin-1 gene (PSEN1) on chromosome 14q24.
Identifier: DOID:0110042
Synonyms: AD3; Alzheimer disease 3; Alzheimer disease 3, early-onset; Alzheimer disease familial 3; Alzheimer disease, familial, type 3; Alzheimer disease, type 3
Parent terms: is a autosomal dominant disease; is a Alzheimer's disease
